# ZNF516 (zinc finger protein 516)

Organism: Homo sapiens
Source: ChEA3 tissue library, pancreas
Content: genes co-expressed with the factor in samples of this tissue

Co-expressed genes (300):
BSN ALPK3 DOP1A MAML3 ZMYM2 ZDBF2 RP11-382A20.3 BTBD3 SCN8A SMAD5 ADGRV1 SDK1 MAPK4 AMER3 TNKS RAB3B SIM1 CXXC4 NDRG4 RUFY3 SETBP1 TP53BP1 CAPN7 ZBTB10 CAMK2D
TMEM132D TDRP SACK1F RICTOR PCM1 STX3 RPS6KA3 WNK3 FAM167A ELL2 AGPAT4 TMEM65 RIMS2 VPS13C MSI2 RGPD5 MYEF2 MEIS1 RNF150 RAB33B DSCAM SAMD5 RFX3 NFASC ARFGEF3
CDS2 DTNA WDFY3 TRIM2 MYO16 TTC3 KIF1A ST18 INPP5F XKR7 PLEKHA1 CPEB4 CDON FRS2 NCAM1 FAM135B ZNF555 SPTB SMAD4 LRRC4 HECTD4 BLTP1 MTMR3 SOX5 TBC1D9
CFAP91 ZNF711 SALL2 ICA1L SLC9D1 PROX1 CACNB2 LCOR BRAF LEMD3 APC SYP HAPSTR1 ZNF483 KIF19 PHF2 PHF3 GPATCH2L USP34 GOLGA3 HERC1 ARPP19 PTBP2 RCAN3 KIAA1958
NPAS3 CRY2 DCAF16 TRIM67 DOCK3 CRMP1 HLF BCL9 ZNF608 ZIK1 ZNF606 CAND2 PLPPR1 EML6 ZNF518B DYRK1A EPB41L5 RUNDC3A ZKSCAN8 PCDH17 MMP16 NRXN1 SULT4A1 CELSR3 GPRIN3
ARHGAP5 SSTR2 AP3B2 TULP4 SIPA1L2 USP9X TSPYL3 ZDHHC17 MYO3A UNC80 CADPS DNAI1 CACNA1C CDH10 HYDIN2 ZNF548 ELAPOR2 UNC79 AKAP6 KIAA0232 IRF2BP2 ZNF460 TIAM1 ZNF655 PIK3C2A
LONRF2 SEC24D FLCN EPB41L3 ATP8B2 RGPD6 MCC TENM1 ZNF451 SHROOM2 DSP EPM2AIP1 MIB1 HELZ STXBP5L DIP2C ZSCAN18 ARVCF PTPRT ZNF407 MAPK8IP2 CLASP2 GREB1 PDZRN3 EML5
DMXL1 IRX2 PRR14L ZRANB1 PCDHA10 PDE3B UBE2D3 MAP3K4 KDM3A RASGEF1B PTPRD SCRT2 KIF5A CACNA1D GGA2 BIRC6 MAGI2 FAM135A WDR33 IRGQ PEG3 SEMA6D GALNT13 ELF2 LRCH2
PNMA8A TNR SPTBN4 ENPP1 AFF4 MAPK8 TP53INP1 RANBP2 OTUD7A KIF5C N4BP2 SYNJ2 GNAO1 MAPK10 GOLM2 PPP1R3F LHFPL4 CAMSAP1 SESN1 GCNT1 FEM1B TNKS2 PER2 ZZEF1 RALGPS1
PELI2 ZNF746 PCDHB18P TRO PTAR1 FAM169A FRY SECISBP2L RGPD8 CLIP3 HACD3 PLAG1 LCORL SNX25 SPECC1L ILDR2 TTBK2 ZNF418 GCH1 DMXL2 RBSN ZNF264 MAGEL2 BTAF1 GNAI1
KCNB2 DENND4A ZNF134 SAR1B FAM184A MTMR7 RAP1GAP2 RRAGD TMOD2 SNX30 RP3-403A15.5 CDK5R2 TMOD1 MTRNR2L1 RELCH CSNK1G1 FOXP2 BRD1 FLVCR1 MAP4K3 XRN1 PHF21B PPP4R4 SLC22A17 DNMT3A
LRIG3 JMJD1C TENT5A CTNND2 MYT1 SGSM1 ZNF697 PPM1L ZSCAN2 ZNF24 MARCHF6 APPL2 RHOBTB3 RALGAPA1 CASTOR2 KIF1B F7 TENM4 BPNT2 TET2 UBR5 POU6F2 SLCO5A1 ABCA1 ZBED6
